# developmental and epileptic encephalopathy 107

Organism: Saccharomyces cerevisiae S288C
Source: Alliance of Genome Resources disease annotations
Evidence codes: IEA electronic annotation

A developmental and epileptic encephalopathy characterized by onset of seizures in the first months of life, severe global developmental delay, profound intellectual disability, progressive microcephaly, and hypotonia that has material basis in homozygous mutation in the NAPB gene on chromosome 20p11.

Associated genes (1):
- SEC17 (alpha-soluble NSF attachment protein SEC17): implicated via orthology, IEA based on NAPB (Hsa)

Identifier: DOID:0070393
Synonyms: DEE107; early infantile epileptic encephalopathy 107; NAPB-RELATED CONDITION
Parent terms: is a autosomal recessive disease; is a developmental and epileptic encephalopathy
